Blepharoptosis
Homo sapiens, DisGeNET, all sources

UMLS: C0005745
Class: Disease or Syndrome

Score 0.3 or more (3):
ACTG1, ZNF462, PAX7

Score 0.1 to 0.3 (572):
FOXL2, ECEL1, TWIST1, TUBB3, TWNK, ACTB, CREBBP, DNA2, DNM2, TYMP, FOXC2, MT-TS1, PAX6, POLG, PTPN11, RIT1, TCOF1, TK2, BRPF1, PABPN1, SCO2, SIX2, AFG3L2, POLG2, ADNP,
NIPBL, TUBB6, STAC3, DOK7, AARS1, ACTA1, ADAR, AKT1, ALDOA, ALX3, BIN1, SLC25A4, APC, ARL3, ARVCF, ATP6V1A, ATRX, BCS1L, BDNF, BRCA1, BRAF, BRCA2, C1QBP, CACNA1A, CACNA1B,
CBL, CDC42, CFL2, CHAT, CHD4, CHN1, CHRNA1, CHRNB1, CHRND, CHRNE, CHRNG, CLTC, COL2A1, COL3A1, COL13A1, COMT, COX6B1, COX8A, COX10, COX15, CSNK2A1, CTBP1, DBH, DCC, DDC,
DGUOK, DHCR7, DLAT, DMD, DNM1, DPAGT1, DUSP6, DVL1, DVL3, ECHS1, EDN1, EDNRB, EEF1A2, EMD, EP300, ERCC4, ERF, FANCA, FANCC, FANCD2, FANCE, BPTF, FANCB, FANCF, FANCG,
FBN1, GPC4, FGD1, FGF8, FGF12, FGFR1, FGFR3, FGFR2, FHL1, FOXE3, FLI1, FLNA, FUS, FZD2, GABRB2, GABRG2, GCK, GFER, GFPT1, GLE1, GLI3, GNAI3, GP1BB, GRIA3, GRIN2D,
GRM1, HMGB3, HNRNPK, HOXB1, HPGD, HRAS, HSPG2, IDS, IGF1, IGHMBP2, INS, PDX1, IREB2, ITGA7, ANOS1, KCNA2, KCNB1, KCNJ11, KIF5A, KIF11, KRAS, KRT5, KRT14, LETM1, LIG4,
LMNA, LMX1B, LRP4, SMAD4, MAF, MARK3, MCM5, MECP2, MEN1, KITLG, MITF, ATXN3, KMT2A, MPV17, MT-CO1, MT-CO2, MT-CO3, MTM1, MT-ND1, MT-ND2, MT-ND3, MT-ND4, MT-ND5, MT-ND6, MT-TF,
MT-TH, MT-TL1, MT-TL2, MT-TN, MT-TQ, MT-TS2, MT-TW, MUSK, MYF5, MYF6, MYH3, MYH7, MYH8, MYL2, MYO9A, NDUFA1, NDUFA2, COXFA4, NDUFA6, NEB, NDUFA9, NDUFA10, NDUFB3, NDUFB9, NDUFB10,
NDUFS1, NDUFS2, NDUFS3, NDUFV1, NDUFS4, NDUFS6, NDUFS8, NDUFV2, NF1, NOTCH3, NPHP1, NRAS, NTRK2, ROR2, OPA1, PAX3, PDGFRB, PDHA1, PEPD, PEX1, PEX6, PEX7, PEX10, PEX12, PEX13,
PEX14, PHYH, PIK3R2, PLCB4, PLEC, PPP3CA, MAP2K1, MAP2K2, MASP1, PSMD12, PTEN, PTS, PEX19, PEX2, PEX5, RAD21, RAD51, RAD51C, RAF1, RAP1A, RAP1B, RAPSN, RASA2, RB1, DPF2,
REV3L, RRAS, RREB1, RYR1, SC5D, SCN3A, SCN4A, SCN8A, SCO1, SDHA, SDHD, SKI, SLC1A2, SLC3A1, SLC6A8, SLC6A9, SLC16A2, SLC18A2, SLC18A3, SLC25A1, SLCO2A1, SNAI2, SMARCA4, SMARCB1, SMARCC2,
SMARCE1, SNAP25, SOS1, SOS2, SOX4, SOX10, SOX11, SPR, STXBP1, ABCC8, SURF1, VAMP1, TACR3, TBX1, TCF20, TFAP2A, TFAP2B, TGIF1, TH, TOP3A, TPM2, TPM3, TTN, HIRA, UBA1,
UFD1, KDM6A, VCP, WFS1, WHCR, NSD2, NELFA, WNT5A, WT1, XRCC2, YWHAG, KAT6A, KMT2D, ALX1, AP3B2, LZTR1, SMC1A, NAA10, ARID1A, COLQ, PEX3, CNTNAP1, CDK13, TP63, DCHS1,
EED, PEX11B, SUCLA2, HESX1, FGF17, SYNGAP1, SYNJ1, SQSTM1, SGPL1, AIP, PIGQ, SMC3, ARHGEF2, HACD1, LONP1, HS6ST1, PEX16, PIGL, PREPL, SEC24C, PUM1, SEMA3E, CEP104, KIAA0586, ZEB2,
MAFB, MED12, SLC12A6, DNM1L, HUWE1, SF3B4, KLHL41, MICU1, SEMA3A, YAP1, MAD2L2, SLC30A9, PIBF1, FBLN5, NOP56, RNASEH2A, COLEC10, STAMBP, FARS2, EBP, KDM5B, ZMYND11, SEPTIN9, CPLX1, TLK2,
TREX1, MRAS, PUF60, CNKSR2, FASTKD2, TRAK1, RAB3GAP1, ZNF423, TAB2, PLXND1, ANKLE2, SYNE2, KATNIP, RPGRIP1L, SZT2, SYNE1, SPECC1L, MED13L, TARDBP, KAT6B, FLRT3, NDUFAF3, SAMHD1, PARS2, NECAP1,
NSMF, SETBP1, AUTS2, KIFBP, ZBTB20, PTPN22, FBXL3, SLC17A5, CYFIP2, B9D1, COQ2, NDUFAF4, UBE2T, TBK1, ANKRD11, GMPPB, LRP12, EFEMP2, RRM2B, SOST, YARS2, NDUFA13, SEPSECS, ABHD5, NDUFAF1,
IER3IP1, TACO1, TMEM216, TIMMDC1, ACTL6B, TMEM138, LIPT1, WWOX, MAP3K20, FGFRL1, NDUFB11, IL17RD, AHI1, QRICH1, BCOR, NSUN2, MKS1, ADPRS, FANCL, ANO10, DARS2, RFWD3, SETD5, FANCI, ASXL2,
FOXRED1, CHD7, PEX26, PACS1, IARS2, TENM3, WDR11, NGLY1, TMEM126B, HDAC8, ZC4H2, NDUFA12, KLHL7, LMOD3, INPP5E, CCDC47, SALL4, SELENON, PRR12, ARID1B, CC2D2A, ZSWIM6, FANCM, SLC5A7, PROK2,
PIEZO2, CDH23, IFIH1, NXN, MTMR14, ARV1, TMEM237, CPLANE1, MRPS34, COLEC11, NDUFAF5, TMEM43, SLC52A2, TMEM231, TCTN1, RNASEH2B, FAT4, PALB2, NARS2, CSPP1, TCTN2, UBA5, DHDDS, CEP290, ARMC9,
NUBPL, SLC19A3, B9D2, SPRY4, MED25, ITCH, BRIP1, RNASEH2C, TRAF7, UTP23, PHF6, TMEM107, COA8, SLX4, COL25A1, KISS1R, MYPN, MYO18B, WDR73, COX14, SHANK3, ALG2, UBE3B, RSPRY1, TMEM67,
MTRFR, NDUFAF2, MGME1, TBCK, CEP41, FDX2, SLC52A3, GPRASP2, NUS1, COX20, ADSS1, MTFMT, EARS2, NDUFA11, SYT2, TBC1D20, PROKR2, DIS3L2, NDUFAF6, A2ML1, B3GLCT, CEP120, SPRED1, LGI4, ARID2,
ALG14, ARL13B, C9orf72, HYLS1, JMJD1C, AK9, RNASEH1, NALCN, KANSL1, SLC13A5, CCDC141, UNC80, HCN1, NDUFS7, KIF7, AGRN, FEZF1, MYMK, KBTBD13, CHCHD10, SDHAF1, PET100

Score below 0.1, mostly text-mined (20):
RBM19 MBD5 KIF21A OMG ADRA1D PHOX2A ACSL3 MAOA MEFV MT-TK NHS PIK3CB PRL WNT1 ARTN EIF3K CHMP1B ZFHX4 ZIC4 MALAT1
